# loss of viability in stationary phase following entry from mitotic G2 phase

Organism: Schizosaccharomyces pombe
Source: PomBase single-locus phenotype annotations

A cell population phenotype in which a smaller than normal proportion of cells in the population remains viable after entering stationary phase following arrest at the mitotic G2/M phase transition of the mitotic cell cycle.

Genes whose perturbation gives this phenotype (3):
- aal1 (ncRNA): aal1delta (deletion, Other) PMID:39358553
- pds5 (sister chromatid cohesion factor Pds5): pds5-1 (disruption, Not assayed or wild type, cell growth assay) PMID:11598020
- rpl1901 (60S ribosomal protein L19): rpl1901delta (deletion, Other) PMID:39358553

Identifier: FYPO:0006523
Synonyms: decreased viability in stationary phase following entry from mitotic G2 phase; loss of cell population viability in stationary phase following entry from mitotic G2 phase; loss of viability following mitotic G2 arrest and stationary phase entry; loss of viability in stationary phase following entry from mitotic G2/M phase transition; loss of viability of following entry into stationary phase from mitotic G2 phase
Parent terms: is a loss of viability in stationary phase; is a loss of viability following cell cycle arrest at mitotic G2/M phase transition
